Organism: Mus musculus
Source: Gene Ontology annotations
Aspect: biological process
Evidence codes: IDA direct assay; IEA electronic annotation; ISO sequence orthology

Genes annotated directly (1):
- Slc13a3 (solute carrier family 13 (sodium-dependent dicarboxylate transporter), member 3): acts upstream of or within, IDA PMID:11287335 | involved in, ISO; IEA

Further genes annotated to more specific terms (87):
Grm2 Slc26a4 Ntsr1 Prkcd Slc38a6 Alb Slc1a6 Slc17a8 Slc25a1 Slc22a7 Slc25a13 Slc1a4 Myo6 Lrrc8e Slc26a11 Pianp Gnat2 Cln8 Slc26a10 Vps54 Apba1 Gipc1 Abcc8 Kcnj8 Lrrc8c
Slc26a7 Agxt Kcnk1 Lrrc8d Slc3a1 Lrrc8a Slc25a32 Slc26a6 Slc26a8 Slc25a22 Slc26a3 Grik1 Slc13a5 Psen1 Best1 Slc17a7 Slc13a2 Lrp2 Kcnk2 Abcc5 Slc26a1 Ttyh1 Slc1a1 Slc7a13 Kcnj10
Gfap Slc25a11 Ucp2 Ttyh3 Abcc1 Pak1 Slc1a3 Abcc2 Slc25a12 Slc26a5 Bdnf Slc1a2 Folr1 Slc7a11 Slc1a7 Arl6ip5 Slc16a1 Epm2a Slc19a1 Ttyh2 Slc25a10 Slc26a2 Lrrc8b Slco1b2 Slc1a5
Slc25a18 Ntrk2 Slc26a9 Gja1 Grm1 Nf1 Slc25a21 Trpv1 Slc22a6 Folr2 Slc46a1 Slc17a6

GO term: dicarboxylic acid transport
The directed movement of dicarboxylic acids into, out of or within a cell, or between cells, by means of some agent such as a transporter or pore.
Identifier: GO:0006835
Parent terms: is a carboxylic acid transport
Child terms with annotated genes: glutamate secretion (16); bilirubin transport (4); C4-dicarboxylate transport (28); alpha-ketoglutarate transport (7); folic acid transport (7); oxalate transport (12); L-glutamate import (35); methotrexate transport (2)
